response to carbon dioxide (GO:0010037)
Caenorhabditis elegans, WormEnrichr library GO Biological Process AutoRIF Predicted zscore

Set type: genes predicted for the term from their co-expression with genes already linked to it

Genes (200):
kin-1, gbb-1, F20D6.8, egl-2, F54C9.7, lin-14, unc-1, pdf-1, ncs-2, unc-14, T28D6.5, unc-80, cest-19, kvs-3, aexr-3, lgc-56, egl-8, glc-3, nrx-1, ubc-17, tbc-16, prhg-1, syd-1, dmsr-1, hlh-30,
gar-2, unc-64, cab-1, klp-4, unc-73, ceh-18, rgs-6, pde-3, unc-43, jnk-1, tyra-3, dgk-1, nhr-88, nhr-1, pghm-1, unc-103, nrsn-1, saeg-1, slo-2, C03H5.6, nssp-70, nca-2, arcp-1, dgk-3, clip-1,
rab-3, cdka-1, unc-18, W05H12.1, frm-8, T07F12.4, npr-3, qui-1, DH11.5, unc-36, ilcr-1, unc-17, glr-5, zig-5, hif-1, gar-1, xbx-5, ckr-2, trk-1, apt-9, scd-2, plc-1, ncx-4, jph-1, F20A1.4,
clh-2, gpa-3, F54G2.1, F32B5.7, gpa-7, ZK265.7, nlp-18, drn-1, dop-2, seb-3, cha-1, trp-2, tom-1, unc-13, W05F2.7, acy-2, cmk-1, F10E7.9, VM106R.1, tag-180, mgl-3, rimb-1, tax-6, aat-5, K05F1.6,
mpz-1, T12A7.2, tpa-1, jip-1, hda-4, dgk-5, pitp-1, abts-3, lgc-39, npr-7, shl-1, dyn-1, H01G02.3, F19C6.3, nlp-8, cah-6, nep-21, tbc-8, madd-4, lev-10, pll-1, inx-1, twk-2, unc-25, sipa-1,
slo-1, cpna-5, K09E9.4, glb-24, cho-1, sbt-1, olrn-1, dop-5, gbb-2, rbf-1, srsy-2, unc-2, nep-26, lec-3, kcc-2, H10E21.5, daf-37, gpcp-1, sul-2, camt-1, aex-3, rpy-1, flp-9, kin-2, npr-16,
lim-9, unc-9, flp-18, exp-2, glb-25, unc-10, unc-79, flp-1, nanp-1, Y54G2A.26, bug-1, egl-10, mgl-2, npr-2, kin-29, ccb-1, eat-4, nlp-14, rga-6, snt-4, dmsr-8, cal-4, marc-5, ZC581.9, T28D6.4,
F28E10.1, unc-77, kcnl-1, nlp-13, mfsd-6, unc-49, daf-5, amt-3, pde-1, unc-41, dop-1, unc-104, ptl-1, C26D10.6, pdfr-1, F21D12.3, kcnl-3, ida-1, mef-2, pde-4, dlk-1, unc-7, K02F2.5, nep-11, twk-17
